# ELF3 (E74 like ETS transcription factor 3)

Organism: Homo sapiens
Source: TransmiR v3, ChIP-seq

Level 1: binding at a predicted promoter (228):
hsa-let-7a-1, hsa-let-7d, hsa-let-7f-1, hsa-mir-101-2, hsa-mir-10393, hsa-mir-10396b, hsa-mir-10399, hsa-mir-10401, hsa-mir-10525, hsa-mir-1204, hsa-mir-1205, hsa-mir-1206, hsa-mir-1207, hsa-mir-12114, hsa-mir-12119, hsa-mir-12122, hsa-mir-12128, hsa-mir-12132, hsa-mir-12136, hsa-mir-1229, hsa-mir-1231, hsa-mir-1234, hsa-mir-1237, hsa-mir-1243, hsa-mir-1284,
hsa-mir-129-2, hsa-mir-1293, hsa-mir-1296, hsa-mir-1302-10, hsa-mir-1302-3, hsa-mir-1303, hsa-mir-142, hsa-mir-1469, hsa-mir-151a, hsa-mir-153-1, hsa-mir-153-2, hsa-mir-1538, hsa-mir-197, hsa-mir-200a, hsa-mir-200b, hsa-mir-29b-2, hsa-mir-29c, hsa-mir-3116-1, hsa-mir-3128, hsa-mir-3133, hsa-mir-3143, hsa-mir-3148, hsa-mir-3150b, hsa-mir-3155a, hsa-mir-3159,
hsa-mir-3173, hsa-mir-3176, hsa-mir-3180-1, hsa-mir-3180-2, hsa-mir-3180-3, hsa-mir-3191, hsa-mir-3195, hsa-mir-3196, hsa-mir-3197, hsa-mir-3198-2, hsa-mir-326, hsa-mir-335, hsa-mir-3605, hsa-mir-3614, hsa-mir-3622b, hsa-mir-3648-1, hsa-mir-3650, hsa-mir-3660, hsa-mir-3680-2, hsa-mir-3688-2, hsa-mir-378a, hsa-mir-378h, hsa-mir-3919, hsa-mir-3921, hsa-mir-3925,
hsa-mir-3926-1, hsa-mir-422a, hsa-mir-4276, hsa-mir-4280, hsa-mir-4284, hsa-mir-429, hsa-mir-4290, hsa-mir-4296, hsa-mir-4308, hsa-mir-4420, hsa-mir-4422, hsa-mir-4439, hsa-mir-4442, hsa-mir-4451, hsa-mir-4452, hsa-mir-4495, hsa-mir-4496, hsa-mir-4499, hsa-mir-4514, hsa-mir-4516, hsa-mir-4526, hsa-mir-4536-1, hsa-mir-4536-2, hsa-mir-4632, hsa-mir-4638,
hsa-mir-4640, hsa-mir-4645, hsa-mir-4654, hsa-mir-4659b, hsa-mir-4660, hsa-mir-4667, hsa-mir-4678, hsa-mir-4681, hsa-mir-4696, hsa-mir-4698, hsa-mir-4703, hsa-mir-4716, hsa-mir-4726, hsa-mir-4728, hsa-mir-4729, hsa-mir-4734, hsa-mir-4736, hsa-mir-4748, hsa-mir-4753, hsa-mir-4755, hsa-mir-4767, hsa-mir-4775, hsa-mir-4789, hsa-mir-4790, hsa-mir-4793,
hsa-mir-4796, hsa-mir-4802, hsa-mir-486-1, hsa-mir-5004, hsa-mir-5010, hsa-mir-5087, hsa-mir-5190, hsa-mir-5191, hsa-mir-548al, hsa-mir-548at, hsa-mir-548ax, hsa-mir-548h-2, hsa-mir-548s, hsa-mir-548z, hsa-mir-550a-2, hsa-mir-550a-3, hsa-mir-550b-1, hsa-mir-555, hsa-mir-556, hsa-mir-5584, hsa-mir-5587, hsa-mir-564, hsa-mir-568, hsa-mir-5692c-2, hsa-mir-5699,
hsa-mir-5704, hsa-mir-5707, hsa-mir-5787, hsa-mir-584, hsa-mir-591, hsa-mir-595, hsa-mir-603, hsa-mir-606, hsa-mir-608, hsa-mir-6080, hsa-mir-612, hsa-mir-6129, hsa-mir-6131, hsa-mir-620, hsa-mir-625, hsa-mir-626, hsa-mir-628, hsa-mir-632, hsa-mir-635, hsa-mir-638, hsa-mir-6510, hsa-mir-6511a-2, hsa-mir-6513, hsa-mir-658, hsa-mir-661,
hsa-mir-670, hsa-mir-6721, hsa-mir-6724-1, hsa-mir-6724-2, hsa-mir-6724-3, hsa-mir-6724-4, hsa-mir-6730, hsa-mir-6738, hsa-mir-6740, hsa-mir-6744, hsa-mir-6749, hsa-mir-6750, hsa-mir-6762, hsa-mir-6770-2, hsa-mir-6773, hsa-mir-6775, hsa-mir-6779, hsa-mir-6782, hsa-mir-6785, hsa-mir-6787, hsa-mir-6793, hsa-mir-6810, hsa-mir-6811, hsa-mir-6835, hsa-mir-6849,
hsa-mir-6856, hsa-mir-6859-2, hsa-mir-6860, hsa-mir-6867, hsa-mir-6877, hsa-mir-6879, hsa-mir-6889, hsa-mir-7-3, hsa-mir-7109, hsa-mir-7110, hsa-mir-7112, hsa-mir-7161, hsa-mir-7703, hsa-mir-7704, hsa-mir-7706, hsa-mir-7845, hsa-mir-7846, hsa-mir-8059, hsa-mir-8072, hsa-mir-8082, hsa-mir-874, hsa-mir-885, hsa-mir-92b, hsa-mir-939, hsa-mir-944,
hsa-mir-9718, hsa-mir-9898, hsa-mir-9986

Level 2: binding at a promoter supported by high-throughput data (187):
hsa-mir-1236 hsa-mir-1248 hsa-mir-1253 hsa-mir-1254-1 hsa-mir-1278 hsa-mir-1281 hsa-mir-1285-1 hsa-mir-1287 hsa-mir-1292 hsa-mir-1304 hsa-mir-140 hsa-mir-141 hsa-mir-146a hsa-mir-186 hsa-mir-191 hsa-mir-192 hsa-mir-194-2 hsa-mir-200c hsa-mir-21 hsa-mir-2277 hsa-mir-26a-2 hsa-mir-28 hsa-mir-2909 hsa-mir-301a hsa-mir-3115
hsa-mir-3122 hsa-mir-3130-2 hsa-mir-3134 hsa-mir-3136 hsa-mir-3140 hsa-mir-3142 hsa-mir-3150a hsa-mir-3157 hsa-mir-3163 hsa-mir-3165 hsa-mir-3177 hsa-mir-3179-1 hsa-mir-3179-4 hsa-mir-32 hsa-mir-320a hsa-mir-3607 hsa-mir-361 hsa-mir-3646 hsa-mir-3656 hsa-mir-3662 hsa-mir-3677 hsa-mir-3680-1 hsa-mir-3690-1 hsa-mir-378j hsa-mir-3916
hsa-mir-425 hsa-mir-4295 hsa-mir-4300 hsa-mir-4315-1 hsa-mir-4315-2 hsa-mir-4434 hsa-mir-4435-1 hsa-mir-4435-2 hsa-mir-4446 hsa-mir-4453 hsa-mir-4457 hsa-mir-4459 hsa-mir-4461 hsa-mir-4467 hsa-mir-4485 hsa-mir-4504 hsa-mir-4506 hsa-mir-4512 hsa-mir-4515 hsa-mir-4517 hsa-mir-4522 hsa-mir-4534 hsa-mir-454 hsa-mir-4642 hsa-mir-4644
hsa-mir-4646 hsa-mir-4663 hsa-mir-4680 hsa-mir-4685 hsa-mir-4690 hsa-mir-4706 hsa-mir-4721 hsa-mir-4727 hsa-mir-4745 hsa-mir-4750 hsa-mir-4756 hsa-mir-4765 hsa-mir-4771-2 hsa-mir-4774 hsa-mir-4777 hsa-mir-4779 hsa-mir-4781 hsa-mir-4782 hsa-mir-4786 hsa-mir-499a hsa-mir-5000 hsa-mir-5001 hsa-mir-5009 hsa-mir-5089 hsa-mir-5090
hsa-mir-5091 hsa-mir-5094 hsa-mir-544b hsa-mir-548c hsa-mir-548e hsa-mir-548l hsa-mir-548o-2 hsa-mir-548t hsa-mir-548u hsa-mir-553 hsa-mir-558 hsa-mir-559 hsa-mir-561 hsa-mir-562 hsa-mir-5689 hsa-mir-5692b hsa-mir-5697 hsa-mir-571 hsa-mir-580 hsa-mir-581 hsa-mir-582 hsa-mir-586 hsa-mir-593 hsa-mir-611 hsa-mir-624
hsa-mir-627 hsa-mir-630 hsa-mir-636 hsa-mir-643 hsa-mir-6505 hsa-mir-6511a-1 hsa-mir-6516 hsa-mir-659 hsa-mir-671 hsa-mir-6733 hsa-mir-6742 hsa-mir-6743 hsa-mir-6748 hsa-mir-6752 hsa-mir-6753 hsa-mir-6754 hsa-mir-6757 hsa-mir-6769b hsa-mir-6770-1 hsa-mir-6770-3 hsa-mir-6771 hsa-mir-6780b hsa-mir-6781 hsa-mir-6783 hsa-mir-6786
hsa-mir-6797 hsa-mir-6798 hsa-mir-6799 hsa-mir-6801 hsa-mir-6802 hsa-mir-6803 hsa-mir-6804 hsa-mir-6805 hsa-mir-6812 hsa-mir-6816 hsa-mir-6820 hsa-mir-6831 hsa-mir-6833 hsa-mir-6834 hsa-mir-6836 hsa-mir-6837 hsa-mir-6842 hsa-mir-6844 hsa-mir-6851 hsa-mir-6852 hsa-mir-6853 hsa-mir-6854 hsa-mir-6859-3 hsa-mir-6862-1 hsa-mir-6862-2
hsa-mir-6869 hsa-mir-6873 hsa-mir-6878 hsa-mir-6890 hsa-mir-7111 hsa-mir-762 hsa-mir-769 hsa-mir-8063 hsa-mir-877 hsa-mir-933 hsa-mir-940 hsa-mir-942
